GO term: GTPase activity
Species: Escherichia coli K-12
Database: Gene Ontology annotations
Description: Catalysis of the reaction: GTP + H2O = GDP + H+ + phosphate.
Identifier: GO:0003924
Parent terms: is a ribonucleoside triphosphate phosphatase activity
Child terms with annotated genes: G protein activity (1)
Aspect: molecular function
Evidence codes: EXP inferred from experiment; IBA biological aspect of ancestor; IDA direct assay; IEA electronic annotation; IMP mutant phenotype; ISS sequence or structural similarity; NAS non-traceable author statement

Genes annotated directly (30):
- ycjX (DUF463 domain-containing protein YcjX): enables, ISS; IBA
- prfC (peptide chain release factor RF3): enables, IDA PMID:11595190; IEA
- der (50S ribosomal subunit stability factor): enables, IDA PMID:16963571
- hypB (hydrogenase isoenzymes Ni(2(+)) incorporation protein HypB): enables, IDA PMID:8423137; IEA; IBA
- obgE (GTPase ObgE): enables, IDA PMID:11555285; IDA PMID:28223358; IEA; IBA
- lepA (30S ribosomal subunit biogenesis factor LepA): enables, IDA PMID:17110332; IDA PMID:25712150; IEA
- argK (methylmalonyl-CoA mutase-interacting GTPase YgfD): enables, IDA PMID:18950999; IEA; IBA
- rdcA (regulator of diguanylate cyclase RdcA): enables, IDA PMID:23994470
- ftsZ (cell division protein FtsZ): enables, IDA PMID:1528267; IDA PMID:1528268; IEA; IBA
- rsgA (ribosome small subunit-dependent GTPase A): enables, IDA PMID:12220175; IEA; IBA
- rplJ (50S ribosomal subunit protein L10): contributes to, IDA PMID:10747797
- IF-2: enables, IDA PMID:4337107; IEA
- tufA (translation elongation factor Tu 1): enables, IDA PMID:2157708; EXP PMID:2684669; IEA
- selB (selenocysteyl-tRNA-specific translation elongation factor): enables, IDA PMID:9454578; IEA
- tufB (translation elongation factor Tu 2): enables, IEA
- ffh (signal recognition particle protein component): contributes to, IDA PMID:7612669 | enables, EXP PMID:11735405; IMP PMID:7612669; IEA
- era (30S ribosomal subunit maturation GTPase Era): enables, IDA PMID:10094501; IDA PMID:2105934; IEA
- cysN (sulfate adenylyltransferase subunit 1): enables, IDA PMID:1730615; IEA
- dgt (dGTP triphosphohydrolase): enables, IDA PMID:2826481
- ftsY (signal recognition particle receptor): enables, EXP PMID:11735405; EXP PMID:17682051; IDA PMID:8107852; IBA; 1 more
- yeiR (zinc-binding GTPase YeiR): enables, IDA PMID:22511334; IEA
- bipA (50S ribosomal subunit assembly factor BipA): enables, IDA PMID:30305394; IEA; IBA
- appA (periplasmic phosphoanhydride phosphatase/multiple inositol-polyphosphate phosphatase): enables, EXP PMID:6282821; IEA
- yjiA (P-loop guanosine triphosphatase YjiA): enables, EXP PMID:14696199; IDA PMID:24449932; IEA
- McrB-S: enables, IDA PMID:1317461
- rplL (50S ribosomal subunit protein L12): contributes to, IMP PMID:10747797
- fusA (elongation factor G): enables, IDA PMID:8985244; IEA
- hflX (ribosome rescue factor HflX): enables, IDA PMID:19181811; IEA
- mnmE (5-carboxymethylaminomethyluridine-tRNA synthase GTPase subunit): enables, IDA PMID:12730230; IEA
- mcrB (5-methylcytosine-specific restriction enzyme subunit McrB;mcrB-S): enables, IDA PMID:9299347

Complexes and other annotated entities (3):
- HypAB Ni-hydrogenase maturation complex: enables, IDA PMID:27951644
- McrBC 5-methylcytosine-specific restriction endonuclease complex: enables, IDA PMID:31296862
- tRNA uridine 5-carboxymethylaminomethyl modification complex: enables, NAS PMID:12730230
